Transcription factor: MYOG (myogenin)
Species: Homo sapiens
Database: ChEA3 tissue library, skin
Content: genes co-expressed with the factor in samples of this tissue

Co-expressed genes (300):
RP11-43P5.1, FGF18, RP11-113I24.1, RP11-93O17.2, GPR85, RNASEH2B, UBTFL9, RP11-334E6.2, CYCSP35, EIF4BP9, BCDIN3D, CHST5, RPGRIP1, AC073055.2, CTAGE7P, PDGFA, OR8B5P, PPM1N, PAK3, DCUN1D3, MTHFD2P1, RP1-292B18.1, FGF8, ELAVL3, EFR3B,
ZPLD1, CACNA1E, SULT1A1, RP5-994D16.11, STK33P1, HMGN1P14, ZNF491, C16orf54, PTGIR, TIMM50, CELF4, EMX2, PCNX2, CNKSR2, RPS3AP46, RP4-673D20.6, RHOXF2B, GPR35, DPP6, PAK5, SCUBE1, MYADML, LYPD4, LRRC37A, GBP1P1,
DSTNP1, GRM3, NOL4, CTD-2062F14.2, AC138517.6, ARHGAP44, PCDH17, ZNF578, SENP2, PGBD4, PCDHB1, ABC7-42418200C9.1, PPIL6, USF1, LMO3, HINT3, RPL21P120, KIAA1210, TBR1, KLLN, CDRT4, SLC25A48, FAM110D, RP11-473P24.2, MIA2,
CDKL1, WNT3, LLNLF-187D8.1, ADRB1, MON1B, GCM1, ZNF66, FOXB1, FBXL17, AMER3, SERAC1, TRIM72, CELF5, MARVELD3, ZNF268, CACNA1A, ZSCAN4, KCNJ3, RP4-569D19.5, MIR9-1HG, CD3G, GRIA4, LRRC4C, SLITRK1, ADH6,
CTC1, PIGX, FAM178B, RP11-451G4.2, DOK2, HES7, RHD, SDC3, HAUS5, HNRNPA1P40, DOC2B, GDPGP1, ZNF333, ZNF70, MYO3B, SFI1, SYT14, SYCP3, NIFKP4, DAW1, OPRK1, MMACHC, RPS2P45, CTD-2369P2.10, ZNF414,
SLC2A4, SHOX, UBTFL11, PPIAL4G, CNR2, ALG14, ZNF688, PDE11A, PCSK6, GPLD1, STAG2, SYT12, CNDP1, HAGH, BCORP1, THEMIS, MS4A2, CFAP157, SUZ12P1, LANCL3, TRIM41, CSF2RA, CTD-2206N4.4, SPATA4, MS4A10,
DLX6, HTATSF1P1, FGF9, ARID3A, PPARA, ANKS4B, ZSWIM1, CTSLP2, NOS1AP, AFMID, RUNDC3A, HNF1B, RP11-475F14.1, RP11-598G2.1, IGHVIII-25-1, WI2-2221J1.1, RP11-5K16.3, RP11-5C23.4, LL22NC03-102D1.16, RP11-27G13.5, RP11-726G23.8, AC137675.1, IGHVIII-67-3, RAB9AP5, NUP210P2,
IGLVVII-41-1, IGHVIII-5-1, UBDP1, RP11-413N13.1, GU182338.2, RP1-81D8.6, RP4-655C5.7, IGHVIII-26-1, ELOCP10, ELOCP34, IGLV3-31, CTD-3216D2.4, RP11-269M20.2, ELOCP12, ELOCP6, CH17-223I5.10, USP9YP33, RP11-317O24.3, AC137527.2, SLC25A1P2, GNG5P1, TSPY23P, RP11-373F14.1, IGLVI-42, USP9YP16,
USP9YP35, RP11-529J17.5, RP11-373F14.2, AC010518.2, RP11-586K12.5, IGHD3OR15-3A, IGHD3OR15-3B, RP11-468N14.8, REXO1L9P, DNAJC19P2, TRIM60P10Y, AC017019.1, IGHVII-67-1, AL049872.1, IGHVIII-67-2, RP11-76H14.5, CTD-2057D4.2, AC008641.1, AC010518.3, GU182352.6, RP11-1437A8.2, NMTRS-TGA3-1, RP4-608O15.4, RP11-395E19.5, RP11-284H12.1,
AC005042.1, AC006499.9, AC008622.1, AC009121.1, AC011380.1, AC012363.1, AC016734.1, AC018902.1, AC022210.1, AC026449.1, AC055866.1, AC063956.1, AC063956.2, AC069499.1, AC073130.2, AC104581.1, AC105009.1, AL138751.1, AL158839.1, AL162426.1, AL356135.1, AP001888.1, CH17-184J24.2, CH17-184J24.3, CH17-184J24.4,
CH17-220P3.1, CH17-220P3.2, CH17-220P3.3, CR759815.1, CR847794.1, CT476828.15, CT476828.7, CT476828.8, GU182339.6, GU182343.5, GU182351.11, GU182354.3, GU182354.5, GU182358.3, IGHD1-1, IGHD1-14, IGHD1-20, IGHD1-26, IGHD1-7, IGHD1OR15-1A, IGHD1OR15-1B, IGHD2-21, IGHD4-11, IGHD4-17, IGHD4-23,
IGHD4-4, IGHD4OR15-4A, IGHD4OR15-4B, IGHD5-12, IGHD5-18, IGHD5-24, IGHD5-5, IGHD5OR15-5A, IGHD5OR15-5B, IGHD6-13, IGHD6-19, IGHD6-25, IGHD6-6, IGHD7-27, IGHV1OR16-2, IGHVIII-22-2, REXO1L10P, RP1-66C13.2, RP11-145M9.2, RP11-147B8.3, RP11-157B13.10, RP11-23E10.5, RP11-324E6.8, RP11-32B5.4, RP11-483E23.12
